Transcription factor: HESX1 (HESX homeobox 1)
Species: Homo sapiens
Database: ChEA3 tissue library, pancreas
Content: genes co-expressed with the factor in samples of this tissue

Co-expressed genes (300):
PFN4, GLA, CCT4, NCBP2, RUMY4, TAF1B, RFC4, PCOLCE2, CENPH, AIRIM, SMS, CCT6A, C4orf46, RGS20, MRPS10, BUB3, CABYR, OIP5, RPF2, STOML2, GLO1, DNAJB6, LYPLA1, CEP20, TCP1,
BIRC5, GLRX3, CCNE1, ERCC6L, PNO1, USP39, FBXO5, CEP57L1, SLC35G1, SMNDC1, DEPDC1, KPNA2, RUMY2, MELK, SPDL1, RUMY1, SLBP, PIMREG, C9orf40, BZW2, SGO2, PTGES3, MRPL37, UBE2G1, DBF4,
CDK7, BCCIP, RPL39P40, C1QBP, ZNF354A, RPA1, UTP18, CENPA, CBX3, TBCE, SGO1, DCTPP1, RRM2, DCAF13, PARPBP, MAD2L1, GGH, BUB1, TIMM21, CDC7, ZNF215, ZWILCH, DCUN1D5, CCNB1, KNSTRN,
TYMS, AIFM1, CSTF2, MALSU1, CIP2A, NPM1, DDIAS, CEP55, PRMT3, CENPN, ADORA2B, MRM2, GGCT, VPS26A, TBP, CDCA8, HJURP, MSH2, CLTA, NDC80, DNAJC9, NFYB, ZC3HC1, RAN, HSD17B6,
ECHDC1, PGAM1, KIF4A, COQ2, NUP37, BUB1B, ATIC, EOLA2, TIMM8A, TTK, PABIR2, GRHPR, CEP19, TPX2, RP11-564D11.3, ARHGAP11A, ECT2, CCT5, NIF3L1, KIF23, HSF2BP, LIN9, CENPI, C5orf34, VTA1,
BAG2, UBE2S, VDAC2, TRIP13, ALKBH2, PRAME, VBP1, RAD54B, ARL6IP6, PSMD11, EIF3K, NOP58, HAT1, DNA2, RPP40, NT5C3B, CDC25C, NRIP3, DKC1, MRPS12, RUVBL1, CCZ1, GTF3C6, FAM216A, MIS18A,
AASDHPPT, PPAT, AL022067.1, YWHAQ, NEK2, TFB1M, SLC25A5, NUDT1, KIF2C, ZNF670, GMPS, BRIX1, PDRG1, CENPVL3, RBFA, TOMM5, LSM5, SRSF7, HSPD1, RBM24, PSRC1, DLGAP5, CHCHD3, VDAC1, FBXO27,
DUXAP8, PRIM2, OLA1, COMMD2, MT1A, ORC1, RNF182, TAF9, ALG8, HYLS1, NUDT11, TIMCC, PWP1, PTTG1, TIMM23, ABCB7, CCNB2, AURKA, HASPIN, PDCD2L, MRPL15, POLR2D, HCCS, CCNA2, FBXO17,
FIGNL1, KRR1, CTPS1, ANP32E, POC5, SLC35F2, STOX1, JPT1, UNG, ULK4P1, MTERF3, RAD18, PPIA, NIFK, MTFR2, CACYBP, PMS2P10, PAF1, SNX3, GPN3, HPRT1, MRPL3, CDK1, TEX15, CHORDC1,
TMEM237, SSB, FKBP1A, POLR1E, GATA2, G2E3, UBE2T, CKAP2, ARMC12, NUSAP1, CDCA7, TSEN34, C12orf56, PPIH, STIL, BLVRA, BTF3, HENMT1, NCAPG, HDAC2, CYCS, MYBL1, ECD, RDM1, PHB1,
EIF5A2, RTN4IP1, ACTL6A, GBX2, DLX2, ITGB1BP1, DEPDC7, CHEK1, MT1L, ATG5, PSMA4, HMGB3, YARS2, PSMA2, RFC2, STARD3NL, RNASEH2A, ILF2, ZNHIT6, FBXO45, MED29, TNNT1, MRPS35, CGAS, MIX23,
AUNIP, CENPW, SKA1, SUMO2, PIR, ANLN, NXT2, GINS1, KIF11, RANBP1, LYAR, PRIM1, DSN1, ZNF239, ZNF887P, SUV39H2, EMD, TFAM, EIF4A3, FBL, GNPDA1, CDC23, ZFP69B, NDC1, BFSP1
